GO term: phenylalanine-tRNA ligase complex
Species: Schizosaccharomyces pombe
Database: Gene Ontology annotations
Description: An enzyme complex that catalyzes the ligation of phenylalanine to tRNA(Phe), forming L-phenylalanyl-tRNA(Phe).
Identifier: GO:0009328
Parent terms: is a catalytic complex; part of cytoplasm
Aspect: cellular component
Evidence codes: IBA biological aspect of ancestor

Genes annotated directly (2):
- frs1 (phenylalanine--tRNA (Phe) ligase beta subunit Frs1): part of, IBA
- frs2 (phenylalanine--tRNA (Phe) ligase alpha subunit Frs2): part of, IBA
